Leber congenital amaurosis 5
Rattus norvegicus, Alliance of Genome Resources disease annotations

A Leber congenital amaurosis that is characterized by severe visual dysfunction, nystagmus, the oculodigital sign, and a normal fundus with onset in infancy and has material basis in mutation in the LCA5 gene on chromosome 6q14.1.

Identifier: DOID:0110215
Synonyms: LCA5; LCA5-related condition; LCA5-related disorders; LCA5-related retinopathy; Leber congenital amaurosis, type 5
Parent terms: is a autosomal recessive disease; is a Leber congenital amaurosis
Evidence codes: IEA electronic annotation

Associated genes (1):
- Lca5 (lebercilin LCA5): implicated via orthology, IEA based on LCA5 (Hsa), Lca5 (Mmu)
